biosynthetic
Homo sapiens, Harmonizome dataset GeneRIF Biological Term Annotations

Set type: biological term
Association: gene-biological term associations from literature-supported statements describing functions of genes
Measurement: association by literature curation

Genes (68):
- SAR1A (secretion associated Ras related GTPase 1A)
- HLA-DMA (major histocompatibility complex, class II, DM alpha)
- SOX9 (SRY-box transcription factor 9)
- PRKCB (protein kinase C beta)
- CASR (calcium sensing receptor)
- SAR1B (secretion associated Ras related GTPase 1B)
- F5 (coagulation factor V)
- CDK11B (cyclin dependent kinase 11B)
- TGFB1 (transforming growth factor beta 1)
- CYP17A1 (cytochrome P450 family 17 subfamily A member 1)
- VCP (valosin containing protein)
- EHD3 (EH domain containing 3)
- NR1H3 (nuclear receptor subfamily 1 group H member 3)
- SLC35A1 (solute carrier family 35 member A1)
- AQP2 (aquaporin 2)
- APOB (apolipoprotein B)
- FN1 (fibronectin 1)
- RNF139 (ring finger protein 139)
- RAB22A (RAB22A, member RAS oncogene family)
- AGTR1 (angiotensin II receptor type 1)
- LEPR (leptin receptor)
- TG (thyroglobulin)
- HEBP1 (heme binding protein 1)
- LPL (lipoprotein lipase)
- AP1B1 (adaptor related protein complex 1 subunit beta 1)
- HSD3B7 (hydroxy-delta-5-steroid dehydrogenase, 3 beta- and steroid delta-isomerase 7)
- ALDH3A2 (aldehyde dehydrogenase 3 family member A2)
- SORT1 (sortilin 1)
- FAR1 (fatty acyl-CoA reductase 1)
- NR5A2 (nuclear receptor subfamily 5 group A member 2)
- GNE (glucosamine (UDP-N-acetyl)-2-epimerase/N-acetylmannosamine kinase)
- MR1 (major histocompatibility complex, class I-related)
- CD74 (CD74 molecule)
- PRKCZ (protein kinase C zeta)
- CD28 (CD28 molecule)
- IL32 (interleukin 32)
- CYP19A1 (cytochrome P450 family 19 subfamily A member 1)
- LHCGR (luteinizing hormone/choriogonadotropin receptor)
- CHKB (choline kinase beta)
- CFTR (CF transmembrane conductance regulator)
- INS (insulin)
- MAN1B1 (mannosidase alpha class 1B member 1)
- COX15 (cytochrome c oxidase assembly factor COX15)
- FAR2 (fatty acyl-CoA reductase 2)
- FOLH1 (folate hydrolase 1)
- NUS1 (NUS1 dehydrodolichyl diphosphate synthase subunit)
- LPCAT1 (lysophosphatidylcholine acyltransferase 1)
- AKT1 (AKT serine/threonine kinase 1)
- CYB5A (cytochrome b5 type A)
- SORL1 (sortilin related receptor 1)
- AMFR (autocrine motility factor receptor)
- SLC27A1 (solute carrier family 27 member 1)
- CIITA (class II major histocompatibility complex transactivator)
- NAT8 (N-acetyltransferase 8 (putative))
- AGT (angiotensinogen)
- UBIAD1 (UbiA prenyltransferase domain containing 1)
- GCLC (glutamate-cysteine ligase catalytic subunit)
- SULF1 (sulfatase 1)
- CYP2A6 (cytochrome P450 family 2 subfamily A member 6)
- ACLY (ATP citrate lyase)
- HPSE (heparanase)
- HLA-DMB (major histocompatibility complex, class II, DM beta)
- TSHR (thyroid stimulating hormone receptor)
- IDH1 (isocitrate dehydrogenase (NADP(+)) 1)
- EDN1 (endothelin 1)
- HMGCR (3-hydroxy-3-methylglutaryl-CoA reductase)
- COQ4 (coenzyme Q4)
- CAV1 (caveolin 1)
